# MONTELUKAST SODIUM

Organism: Homo sapiens
Source: DSigDB
Evidence: PubChem bioassay activity

Targets (7):
- AHR (aryl hydrocarbon receptor): AhR Potency (uM) 21.9584 uM; Potency 23.7101 uM
- POLH (DNA polymerase eta): Potency 213.313 uM
- ATG4B (autophagy related 4B cysteine peptidase)
- POLK (DNA polymerase kappa): Potency 84.3679 uM
- PLA2G1B (phospholipase A2 group IB)
- POLI (DNA polymerase iota): Potency 44.6684 uM
- PPP1CA (protein phosphatase 1 catalytic subunit alpha)
